Organism: Homo sapiens
Source: Harmonizome dataset GO Biological Process Annotations
Set type: biological process
Association: gene-biological process associations from curated gene annotations
Measurement: association by literature curation

Genes (12):
- D2HGDH (D-2-hydroxyglutarate dehydrogenase)
- PTGS2 (prostaglandin-endoperoxide synthase 2)
- SOD2 (superoxide dismutase 2)
- GRIN1 (glutamate ionotropic receptor NMDA type subunit 1)
- TSPO (translocator protein)
- TH (tyrosine hydroxylase)
- ATP13A2 (ATPase cation transporting 13A2)
- LRRK2 (leucine rich repeat kinase 2)
- PRKN (parkin RBR E3 ubiquitin protein ligase)
- ADAM9 (ADAM metallopeptidase domain 9)
- ARG1 (arginase 1)
- SLC11A2 (solute carrier family 11 member 2)

Set: response to manganese ion
Any process that results in a change in state or activity of a cell or an organism (in terms of movement, secretion, enzyme production, gene expression, etc.) as a result of a manganese ion stimulus. (Gene Ontology, GO_0010042)
Link: http://amigo.geneontology.org/amigo/term/GO:0010042
